bipolar disorder pathway
Homo sapiens, Rat Genome Database Pathway Ontology annotations

As categorized by the DSM-IV, bipolar disorder is a form of mood disorder characterized by a variation of mood between a phase of manic or hypomanic elation, hyperactivity and hyper imagination, and a depressive phase of inhibition, slowness to conceive ideas and move, and anxiety or sadness. Together these form what is commonly known as manic depression. Manic depression, with its two principal sub-types, bipolar disorder and major depression, was first clinically described near the end of the 19th century by psychiatrist Emil Kraepelin, who published his account of the disease in his Textbook of Psychiatry. DSM-IV is the Diagnostic and Statistical Manual of Mental Disorders, published by the American Psychiatric Association, is the handbook used most often in diagnosing mental disorders in the United States and other countries.

Identifier: PW:0000242
Parent terms: is a neuropsychiatric disease pathway
Evidence codes: TAS traceable author statement

Genes annotated directly (1):
- SSTR5 (somatostatin receptor 5): TAS PMID:12192619
